Organism: Rattus norvegicus
Source: Rat Genome Database disease ontology annotations
Evidence codes: ISO sequence orthology

Genes annotated directly (1):
- Scn5a (sodium voltage-gated channel alpha subunit 5): ISO from ClinVar PMID:10532948; ISO from ClinVar PMID:32449611 | susceptibility, ISO from OMIM

Disease: familial atrial fibrillation 10
A familial atrial fibrillation that has material basis in heterozygous mutation in the SCN5A gene on chromosome 3p22.2.
Identifier: DOID:0061378
Synonyms: ATFB10
Parent terms: is a familial atrial fibrillation; is a autosomal dominant disease
